# endothelium development

Organism: Sus scrofa
Source: Gene Ontology annotations
Aspect: biological process
Evidence codes: IEA electronic annotation

The process whose specific outcome is the progression of an endothelium over time, from its formation to the mature structure. Endothelium refers to the layer of cells lining blood vessels, lymphatics, the heart, and serous cavities, and is derived from bone marrow or mesoderm. Corneal endothelium is a special case, derived from neural crest cells.

Genes annotated directly: involved in, IEA (4):
CCM2, CCM2L, CD34, KDR

Further genes annotated to more specific terms (38):
AMOTL2 CDH5 COL18A1 CTNNB1 CUL3 DLL1 DLL4 DSP EDN1 EDNRA EZR F11R F2RL1 FBN1 FSTL1 HEY2 HPSE ICAM1 KCTD10 KDM6B MESP1 MET NOTCH1 NR2F2 PDE2A
PECAM1 PPP1R16B PROX1 PROX2 RAP1A RAP2C RAPGEF2 RAPGEF3 ROBO4 SMAD4 SOX18 TJP1 TJP3

Identifier: GO:0003158
Parent terms: is a epithelium development
Child terms with annotated genes: morphogenesis of an endothelium (2); endothelial cell differentiation (35); glomerular endothelium development (4)
